Fetal Development-L2-Stomach-PDE1C ACSM3 Positive Cells
Homo sapiens, Enrichr library Azimuth 2023

Set type: marker genes of a cell type
Resource: https://azimuth.hubmapconsortium.org/

Genes (9):
- ACSM3 (acyl-CoA synthetase medium chain family member 3)
- ATP6V0D2 (ATPase H+ transporting V0 subunit d2)
- BMPR1B (bone morphogenetic protein receptor type 1B)
- CLNK (cytokine dependent hematopoietic cell linker)
- HEPACAM2 (HEPACAM family member 2)
- PDE1C (phosphodiesterase 1C)
- ST14 (ST14 transmembrane serine protease matriptase)
- STAC2 (SH3 and cysteine rich domain 2)
- TFCP2L1 (transcription factor CP2 like 1)
